# mitotic nuclear division

Organism: Mus musculus
Source: miEAA, miRPathDB GO Biological process mature

microRNAs (4):
- mmu-miR-450a-5p
- mmu-miR-1932
- mmu-miR-186-5p
- mmu-miR-142a-5p
